# KLF15 (KLF transcription factor 15)

Organism: Homo sapiens
Source: ChEA3 tissue library, all tissues
Content: genes co-expressed with the factor in samples of this tissue

Co-expressed genes (300):
SHF, ADRB1, IFNL3P1, MICA, ARGFXP1, ABC7-42418200C9.1, GTF2IRD2, SIAE, TEDDM1, ZFR2, PTCH2, H4C1, TRIM7, ATP7A, TTI2, AICDA, L3MBTL4, ZNF688, RP11-350G24.2, MAPKBP1, EFNB3, HES7, DBP, YEATS2, POM121L9P,
DNAJB5P1, S1PR3, DPP9, FKRP, A1BG, CCL16, ATP5PD, CYP2G1P, ITIH1, NDUFS7, H4C2, BLTP3A, TMEM107, PPIAL4G, AC004386.4, H4C5, APOA5, AGXT, H4C9, LDHD, XYLT2, SLC38A3, MARCKSL1P2, F7, CDKL1,
H2BC3, RP5-966M1.6, MAT1A, ADAMTS18, INMT, CYP4A11, SIPA1L2, HINT3, SPON1, RPS3AP46, ALDH4A1, SLC25A18, ITIH4, TAT, PLG, F12, ALDH1L1, CRELD2, DPYS, SLC22A7, C6, FXYD1, SDS, HPR, PHLDB1,
CTC1, H4C6, U91328.2, CFHR5, CYP4A22, HGFAC, AFMID, PGLYRP2, CFHR3, ACSM5, MAOB, ZNF66, C8B, C8A, TLCD2, ALG14, SLC5A5, EPHX1, RTCA, H4C16, MTND4P20, AC208162.1, AC225828.1, AC254847.1, GNMT,
HP, ORM1, C3P1, MBL2, ACSF2, HSD17B6, ADH1A, PC, DRD1, SLC22A1, WNT7A, FTCD, APOC1, NFIC, CYP2D6, AC098614.2, CYP2C8, SORBS1, SLC25A48, UROC1, ADH1B, APOC4-APOC2, APOC2, NDRG2, GYS2,
ABCG8, HAO1, HPX, E2F3P2, H2AC12, FAM110D, TNS2, PAH, RP11-310H4.6, AFM, GPR35, CFHR1, PFKFB1, HJV, SYNPO, HPN, RP4-608O15.3, F2, ALDH2, UGT1A4, ORM2, NDUFB1, TMT1A, CYP2E1, HPD,
GPT, C4B, RARRES2, FMO3, RIMBP3, ANKRD34A, SLC2A3P2, FIS1, ZCCHC24, SERPINC1, ADPRHL1, TJAP1, CYP8B1, KIF1C, C4A, ZNF774, RP11-628J14.1, CYP2B6, PROC, ACACB, TMPRSS6, KNG1, GPT2, AC008686.1, ARG1,
CFHR2, ANGPTL3, ANG, GCM1, KRT18P60, BHMT2, F9, C9, H4C13, CYP3A7, VTN, MASP2, STBD1, CFHR4, H6PD, ZNF532, SLC25A47, HSPB6, CKMT2, ISCA1, LPA, SEC16B, TSPAN10, MLXIPL, ZNF638,
SNTA1, SUB1P1, CPB2, ABCB11, MST1, ERLIN2, GJB1, OSBPL10, C4BPA, HAO2, ADH4, CRB1, FHL1, PRODH2, TCAP, CYP2C9, RASA4B, MTSS2, ZBTB47, HHATL, INHBC, TDO2, H2BC10, GNPTAB, ELOA3P,
EMCN, SLC2A2, MAPK12, AZGP1P1, GPD1, SERPINA4, GCGR, ATP1A2, ACOT12, HSPB8, SOX8, OPRK1, ADI1, GLYAT, ITGA7, CBX3P9, LRIG1, H4C8, PERM1, NR1I2, LMOD2, APOE, ACMSD, MTARC2, ACSM2A,
F11, SLCO1B1, LIMS2, ADH6, SERAC1, PCSK6, H2BC11, HRG, RPS2P45, HNF4A, MTHFD2P1, MB, AKR1C4, FITM1, COQ8A, HGD, UGT2B7, UGT2B4, SHISA4, PGM1, RHOB, S100A1, C14orf180, APCS, NFIX,
KLF9, ETV3, ASB10, ACSM2B, H3C12, APOC3, AP000721.4, TRIM54, ATOH8, TFR2, GLYCTK, LDB3, C8G, G6PC1, PGPEP1, SYNM, PACSIN3, TEF, BAAT, SLC22A10, CRY2, SAA4, PDLIM3, FGB, GAMT
